viability: decreased (phleomycin D1)
Saccharomyces cerevisiae S288C, Saccharomyces Genome Database phenotype annotations

Parent terms: is a viability: decreased

Genes whose perturbation gives this phenotype (1):
- AHA1 (Aha1p): null, classical genetics, dose-dependent decrease in survival of the null mutant relative to wt in cells treated with zeocin PMID:36260391
